Structure: dorsal pedicellar campaniform sensillum
Species: Drosophila melanogaster
Database: Alliance of Genome Resources curated wild-type expression
Description: A campaniform sensillum that is one of around 40 sensilla arranged in 10 transverse rows on the dorsal side of the pedicel. It is elliptical with a low profile and socket (type 5). The central cuticular specialization has a raised profile, and the sockets are fused to the sockets of adjacent sensilla in the same row. It is around 3-4 micrometers in length.
Identifier: FBbt:00004415
Synonyms: d.Ped; dorsal pedicellar sensillum campaniformium; dPS
Parent terms: is a haltere campaniform sensillum; part of haltere pedicel

Genes expressed here (1):
- Ten-m (Tenascin major): (wandering third instar larval stage, immunohistochemistry) PMID:9142491
